# mannosyl-oligosaccharide 1,6-alpha-mannosidase activity

Organism: Macaca mulatta
Source: Gene Ontology annotations
Aspect: molecular function
Evidence codes: IEA electronic annotation

Catalysis of the hydrolysis of the alpha-(1->6) bonds of alpha-D-mannose residues in mannosyl-oligosaccharide.

Genes annotated directly (1):
- MAN2B2 (mannosidase alpha class 2B member 2): enables, IEA

Identifier: GO:0052767
Synonyms: 1,6-alpha-mannosyl-oligosaccharide alpha-D-mannohydrolase activity; alpha-1,6-mannosyl-oligosaccharide alpha-D-mannohydrolase activity
Parent terms: is a mannosyl-oligosaccharide mannosidase activity
